isocitrate metabolic process
Arabidopsis thaliana, Gene Ontology annotations

The chemical reactions and pathways involving isocitrate, the anion of isocitric acid, 1-hydroxy-1,2,3-propanetricarboxylic acid. Isocitrate is an important intermediate in the TCA cycle and the glycoxylate cycle.

Identifier: GO:0006102
Synonyms: isocitrate metabolism
Parent terms: is a tricarboxylic acid metabolic process; is a secondary alcohol metabolic process
Aspect: biological process
Evidence codes: IBA biological aspect of ancestor; IEA electronic annotation; IGI genetic interaction; IMP mutant phenotype

Genes annotated directly (12):
- ACO1: acts upstream of or within, IMP PMID:17013749 | involved in, IEA
- ACO2: acts upstream of or within, IMP PMID:17013749 | involved in, IEA
- ACO3 (aconitase 3): acts upstream of or within, IMP PMID:17013749 | involved in, IEA
- AT5G14590 (Isocitrate/isopropylmalate dehydrogenase family protein): involved in, IEA; IBA
- cICDH (cytosolic NADP+-dependent isocitrate dehydrogenase): acts upstream of or within, IMP PMID:20199623 | involved in, IEA; IBA
- ICDH (isocitrate dehydrogenase): involved in, IEA; IBA
- IDH-III (isocitrate dehydrogenase III): acts upstream of or within, IGI with SGD:S000004982 PMID:16527867 | involved in, IBA; IEA
- IDH-IV (isocitrate dehydrogenase IV): involved in, IBA
- IDH-V (isocitrate dehydrogenase V): acts upstream of or within, IMP PMID:17468208 | involved in, IBA; IEA
- IDH-VI (isocitrate dehydrogenase VI): acts upstream of or within, IGI with IDH1, SGD:S000004982 PMID:16527867 | involved in, IBA; IEA
- IDH1 (isocitrate dehydrogenase 1): acts upstream of or within, IMP PMID:17468208 | involved in, IBA; IEA
- IDH2 (isocitrate dehydrogenase subunit 2): involved in, IBA; IEA
